posteromedial visual area, layer 6b
Mus musculus (genes given as human orthologs), Harmonizome dataset Allen Brain Atlas Adult Mouse Brain Tissue Gene Expression Profiles

Set type: tissue
Association: gene-tissue associations by differential expression of gene across tissues
Measurement: gene expression by in situ hybridization

High expression (738):
TDRD1, HP1BP3, MAPK10, UBE2W, PDLIM1, CERCAM, HOXC10, SH3BP5L, LPAR5, COL5A1, MAN1C1, GPI, DTD2, RELL1, ACSM5, SPIB, CCN1, ABRA, GXYLT2, OR2T1, METTL6, XRCC3, CA1, KHDRBS3, GNG12,
LOC102723903, GZF1, BTBD7, CD34, H2BC18, ZNF606, HCAR1, LSM11, PPM1M, POU4F2, MFSD2B, PCDHA12, ATP7A, PPP1R12A, E2F8, SFRP5, PTPRE, IFT54, PITX3, RNF212, POP4, NCALD, TNRC6B, G3BP2, SLAMF6,
TNMD, RBM18, RHPN2, STC2, ZRANB3, TLE4, SLC35B3, TAB3, RAG1, C7, TUSC1, DMRT2, IREB2, SAA2-SAA4, FBXL16, MRPL11, NSMCE4A, SEMA3G, PEX10, SHISA4, SDF2L1, KLF4, B3GALT1, CCL4, B3GALT2,
PTK2, RIC1, C8orf34, TMEM81, SLC60A1, RPRM, RMDN1, PCDHB4, TMEM200A, ACTG2, SMC2, USPL1, TMOD4, CARF, KIAA1217, PHF21B, PPID, WDR54, MECP2, ENPP6, ARHGAP25, TRIB1, PAN2, IL38, TANC2,
PRRT3, DNAH14, DOK5, TMIE, DHH, ATF5, ATP12A, ARHGAP28, FBXO4, MAP3K5, TMEM240, GALE, CCNYL1, LIPM, PDE3B, ACSM2A, ANKRD27, PPIL4, GRAMD1B, ADAMTS9, MAB21L3, PCDHA11, SLC35F4, TERB2, CCNO,
NAPA, EI24, GALNT9, BMP3, RASL12, PTK7, GRK3, IER5, ADGRV1, KLHDC3, IRF5, LRRC19, FRMD6, FMR1, PRRG3, ATP2B1, YPEL3, SPMIP10, ZNF688, SLC8B1, USP2, CDH18, NR4A3, ATP1B1, SDK2,
PIP5K1C, CATSPERB, EIF2AK4, MTA2, DLL4, LIMCH1, OR6F1, ING5, SCAF11, SACK1A, SLC15A1, SPRED2, HOXD13, TAF12, CCDC14, XAB2, MMP17, ZNF507, MTA1, NFIX, KRCC1, PRKCE, GPR176, AHRR, GDF7,
FAM47A, BDH2, PP2D1, WDR62, GCC1, YIPF6, GDNF, FLT3LG, CEP20, ATP1A1, SNRNP25, SPHK2, LPCAT3, NPM3, NFRKB, PPP1R35, LY6D, IGSF9B, PLXNA2, FMO2, MAGEH1, MED1, TMEM8B, TUT4, MITD1,
SLC25A46, PPP1R18, TRIM59, TECRL, AK2, FGF4, PLA2G3, RBKS, MACC1, FBLN2, ARFIP2, DOC2A, NBEA, MPHOSPH6, ALDH3A1, TBC1D24, TNNI3K, RAB26, DKK1, ITGB3, STX1B, NT5C2, ARC, MEIS3, TAF2,
COX4I2, CCNC, ZNF750, CTPS2, TARDBP, GADD45B, TM7SF2, CTSW, MEF2D, DKK3, CNOT7, ANKRD12, WNT11, GLOD5, HSD17B6, PER1, CYB5D2, RPGRIP1, IGSF21, CCL20, PCDHA9, USP31, SLC11A1, GATD1, BTBD8,
RAB3A, RBBP4, DUSP22, IL20RB, ITPRID1, STYK1, FZD7, YEATS4, OSBPL10, TESMIN, GINS4, NUDT16L1, DLGAP1, VPS37B, LHX4, PHAF1, RAD21, KRT12, PSD3, TEX47, ARIH2, SPACA1, EED, CNTN3, POLE,
HS3ST2, PKNOX2, CCIN, TMEM221, AIPL1, COMMD2, PACS1, MYSM1, RNF24, RP9, SPTBN4, EPHB3, EFR3A, IKZF3, RBSN, TMEM263, AMPD1, CLSTN2, THG1L, ARL1, POLR1H, IL7R, DDRGK1, NPTX1, OSBPL11,
DHX16, FCGR1A, VOPP1, MIEF1, UBE2I, HGF, ZC3H12D, KLF9, SPESP1, USH2A, ZNF326, PCDHB11, TMEM258, MTERF2, ASXL3, IGFBP4, ISM1, PROZ, NELL1, RGS18, ABCB6, MEIOB, IKZF5, IYD, ASAP1,
FBXL7, SNX4, ATP8B2, NPAS4, DDX42, SIX6, CLDN9, YPEL1, ERBIN, ITIH4, PRR16, IGFN1, WNK4, MMP16, CCN2, DIO2, TBR1, TNFAIP3, IPMK, NCKAP1L, NFYA, CXorf65, RBL1, GADD45G, CHSY3,
KNL1, WNT5B, ARSJ, SLC39A2, ID2, WDR4, SART1, CPB2, CADM1, PBK, IFT56, VGLL4, SMNDC1, FGF1, IMMP2L, SUMO2, SERINC1, GPS2, COX20, SEMA3E, RAB11FIP4, CDH20, TRMT44, DSG1, SATB1,
RNF43, ARL4D, QRICH2, TTC23, TBL1XR1, ACOT12, ZPLD1, SEPTIN9, ZNF250, TMEM179B, TLE3, KANSL1L, CUZD1, BEND7, MAP2K2, SIRPA, POLD3, ZNF616, PCDHA3, CASZ1, E2F1, CCDC154, LRATD2, CHMP2B, SCN2A,
POLR2C, GPR162, RXFP1, C16orf78, ARNT, FIZ1, LOXL4, CCDC73, ZC3H14, ALDH6A1, CETN1, LRRIQ1, ZNF655, LMO4, RBBP9, TRHDE, TM9SF2, RGS11, TAF9, NOAZFP, ETV5, DSC3, OR9A2, PTGIS, CCKBR,
DDX4, TNFSF15, RANBP9, TNKS2, MMP19, RPGR, CEP68, USP36, MELK, GRK2, CNKSR1, NR3C1, DLX4, H2BC4, FOS, COA5, RGN, LRFN2, PCNA, SERINC2, OOSP2, EFCAB6, OR11L1, ETV2, LY75,
GDAP1L1, RAI14, CACNA1D, SLC39A1, HMGCR, PNRC2, ADNP, SACK1G, NEU3, MYO1A, STEEP1, GPA33, POU2F2, LSR, RARG, MET, ROBO3, VIPR1, ANKRA2, KRT40, DCST1, NR4A1, RIPOR1, DPY30, XKR7,
EPHX4, DTWD1, LYST, C14orf93, FAM110C, GALR3, CCDC27, GOSR1, GGA2, HSPH1, DTYMK, SLC9B2, FUCA2, DDX50, SSTR4, EYA4, NET1, SLC31A2, TLX1, MYLIP, NPVF, FCER2, AFAP1, CYYR1, RYR2,
C1S, MGRN1, CHUK, RAB28, DAPL1, PCGF5, INHBE, OR6A2, MAPK1, DYNLL1, CD3E, NCAPG, MRGPRF, LDB2, TCTN3, MCTP1, SLC7A8, SLC35B1, SDHB, CPLX3, TMEM44, CPXCR1, STK26, SUN1, OR4D5,
TUT7, FEZF2, MFSD2A, RAPH1, SMAD3, LAMC2, TAAR6, ALDH1B1, KCNK2, IKZF2, CNBP, PAWR, PCDHA4, FAM131A, PADI3, GOLT1B, DNAJB8, ACIN1, MRPS34, DNM1L, YY1, H1-6, DPY19L1, TTC9B, RPE65,
EXOC1, ZBTB45, FOXD1, NOP53, GPR82, NEMP2, KRTCAP3, NEIL3, ARMC12, SLC25A45, TBCE, KBTBD2, VPS26A, QTMAN, TSEN34, RBM44, ATF7, GZMA, PIK3R1, BAX, HIC1, CHRM4, IFT43, BMAL1, STX1A,
FAR1, THRA, TMEM236, VKORC1L1, NLRP6, FCMR, ADORA1, LCA5L, RBM6, CDK9, ENTREP2, CPT1C, PPM1B, TRAK1, CCL24, BHLHA9, DYTN, ZFP28, NIFK, ME3, FOSB, SCAMP5, COMMD7, MIDN, PIWIL1,
CFP, BBLN, LRRC25, EIF4A2, CSRNP3, PDE1A, DENND1C, NDUFAF8, GLB1L2, PHC1, WHR1, MIA2, RGS12, STRN4, ARHGEF7, GRIA2, H2AC4, PLPP7, RBM48, TCHHL1, HSD17B12, PTPN1, PKIB, HAUS7, BST1,
MRPL1, NSD3, ARHGAP31, PHETA2, ZNF354C, SP110, ZBTB34, DOLPP1, LYG1, SYNJ2, TRIO, RAPGEF1, CTDSP2, ANKMY2, SIRPB1, RPS2, UBA1, DDX54, MED14, TNFAIP2, SF3B1, HS2ST1, FAAH, NCOA3, CHL1,
CPXM2, ITGA5, NUDT4, TEX56P, CHCHD5, KCNIP3, ICA1, SYT1, AKT3, GPM6A, CDK15, CIBAR1, NRARP, CABIN1, NPAT, DENND5B, CDC25B, ACSL1, HOXD12, TRDMT1, SRP68, EDAR, NDST1, RTN3, SIRT1,
IL9R, IFT46, SH2D4A, PPP1R3B, PCDHA1, CSMD1, GPR137C, RALGAPB, RBP4, CYP4F22, SLC12A9, DEFB116, TFR2, MAP3K6, USP53, PFKM, POLR3GL, CASP6, NME7, FABP6, SLC24A1, LMBRD2, IL4R, SMARCA4, CLIP1,
CTRB2, MAST2, EPHB6, EGR3, KLHL28, RSF1, ABRAXAS1, CHST9, POLR2E, USF2, PCDHGA1, ASH1L, C1QTNF9B, ATF1, PGBD1, MYL6, RUNX2, MED9, SLF1, CHN1, RXRG, MOB1B, EXD2, TOX, SUMO3,
CRX, BTG2, MSANTD1, TMEM119, OPN1SW, SLC30A4, BANP, TICAM2, MSTN, FBN2, RP1, SLC8A1, KHDRBS2

Low expression (691):
HBEGF, KCTD21, TP53I13, ESRP1, QTGAL, MCUR1, LGR5, TGFBR2, SHLD1, GKAP1, MAP3K19, ZC2HC1C, CRTAP, ZNF296, DTD1, GSTM2, BPHL, ZNF627, CTLA4, ZNG1A, PTPN22, TTLL1, NUCB1, C20orf96, TMPRSS5,
SYNC, EML6, AVPR2, GPN3, C10orf62, HMGXB4, PALS1, UBLCP1, MICALL2, FBXL4, HMGA1, ETFDH, DCTD, LOC728637, WFDC1, SLC38A10, SNRNP48, TAFA5, PDE8A, POU4F1, MMP7, RPP21, PIGL, WDR55, MED19,
PIK3AP1, HMCN1, RALA, CMC2, ACACB, EMG1, C16orf54, RTL3, EMILIN2, PIGK, TYW3, MROH6, PATZ1, APOC2, DECR1, FBXO24, TSHZ1, ARL9, IQCF1, MYLK, TCN2, LMCD1, EIF2B3, IFNGR2, SRD5A3,
GPX2, MIP, S100A9, ITGA8, STEAP3, TTC21A, TEX35, GARIN5A, LOC101929469, TIMM23, MS4A7, NOC3L, KPNA7, DACH2, ALS2, CMSS1, UNC119, PDCD6, THAP2, QRSL1, COX10, GLO1, G6PC1, MICOS10, PAX2,
BET1, MEPCE, TMEM176A, SPOP, RTP1, USO1, COL9A1, VSIG8, NEUROG2, ITPKB, PLA1A, ATOX1, RAG2, OR4K5, ARMC3, G6PD, PECR, MMP15, SLC67A2, SPTSSB, EIF4ENIF1, DDX60, RSBN1L, NOD2, ADRA2C,
TTC9C, SULT1C3, HSPA2, NSRP1, PIRT, GREB1L, EMILIN3, LRRC27, SCARA5, GABPB1, SH2D1B, CXCL3, CD4, BIRC5, HPN, RPF2, SCAMP2, BBOX1, COL2A1, SNED1, GNG7, SLC5A6, CIB4, PLG, KRTCAP2,
GARIN2, GLT6D1, RPL7L1, NUP98, GPR143, TCEA3, UTS2R, FASTKD2, DCK, DMBT1, ODF2L, STKLD1, GPRC5B, DMRT3, FAM221B, SUCO, LAT2, MRPS28, HTATIP2, NAA80, MRGPRX3, ACBD7, RASSF4, GNPDA2, VPS4B,
GEMIN5, TMEM171, PDC, RASSF2, FOSL1, UVSSA, ZHX1, PLXNB2, SPR, NRIP2, AAR2, C8orf58, NKAIN2, C1orf74, MIA2, TADA2B, METTL1, LRCH1, ADHFE1, ISG20, BMPR1B, MOSPD1, FANCI, PSMG2, GLI1,
PLPP4, METRN, MRPL12, MRPL19, LOC100506944, MREG, OSTM1, ATG9B, USP18, TRARG1, ZBTB49, FKBP11, NAT1, RPS6KB2, UFSP1, NOTCH2, IDNK, TBC1D10C, MICU2, AEN, RFC3, HYAL1, FAM20C, RAB43, SOS1,
PTRH2, FOXN2, ZMPSTE24, GORASP2, MPND, RALB, CIMAP1D, FMNL3, SELENOO, ZNF3, CEP290, UGT1A4, GPR156, NEK5, LSM10, GP1BA, HCK, BFSP1, CCT4, DCSTAMP, C12orf56, GTF3C5, SFRP2, HSD17B13, PANX3,
LOX, VARS1, GAREM1, NUBP2, CDKAL1, OR6K2, CDR2, ALOX5, TEX261, RPGRIP1L, CATSPERD, CCDC93, SLC51A, FZR1, GPR107, NAT10, ATOSB, RBM11, CFAP54, NIPAL4, MPZL3, ECI1, WDR46, TEKTL1, VPS50,
IZUMO1R, EML3, PITX1, POLR3K, HPCAL1, ISCU, PLEKHF2, EBF3, BRICD5, CD177, RAB44, ADAT1, CST8, TAS2R38, APOE, TMEM106A, LAPTM5, KIF26B, RTN4IP1, MFN2, ABCA2, JAK3, OC90, C6orf136, FFAR4,
YTHDC1, TCTA, DRAM1, ADAMDEC1, SLC12A5, BMX, TBC1D9B, PUF60, RPL17, PDK4, HAS1, TMEM106C, SELENBP1, PLD2, LSM2, HCN3, PNP, SOX15, CEP120, BLTP2, MOGAT2, CDKN3, CISD2, ENO4, FIG4,
DUSP11, KNOP1, MTHFD1L, MRPL13, STYXL1, TMEM212, COPA, MAP3K4, COPZ2, SLC17A2, TKT, TAL2, ACCS, NRROS, EXOG, TMEM168, VWA3A, LNPK, TBCD, SPP1, GSTCD, FMO5, UBASH3A, DYRK1A, HAUS2,
LY86, MAPK1IP1L, PTPN13, EZH1, MCM8, SERPINF2, DNAJB4, POLR3E, TIMP3, AFF3, FHAD1, MS4A2, PREPL, TMX2, SNX27, FAH, PRMT6, FAAP20, RELB, KTI12, KLHL9, UBE2O, ENOX2, CHD7, PCDHGA6,
DNAH7, TMEM79, SGCA, RNF34, FBXW2, STK32A, C2orf42, HAPSTR1, SERPINA3, SLC6A19, BCL6B, SLC4A1, IDH2, VEGFD, SLC38A1, ERI1, SHQ1, SERPIND1, EHD4, SKIC3, ADAD2, SH3PXD2B, CARD9, SRPRB, FIGN,
SLC5A9, TEAD4, DAO, FAM227A, FMN1, ERCC4, RAD51, ADAMTS18, PITPNM1, TEX12, FANK1, TAS2R16, XIRP2, TMED3, MAEL, SLC25A25, ZNF23, A3GALT2, NCR1, SIM2, TNFRSF10A, SARNP, GRHL2, DCLRE1C, ASF1B,
SURF1, BCO1, MAGEB1, EVX1, PPP1R13B, METTL21A, RNF223, SLC16A10, MAP4K4, BBS2, SPAG6, SPO11, ZFAND2A, SCPEP1, TMED10, TSTD2, FBXL13, SPAG7, BBS7, RANBP17, ALKBH6, SC5D, COA8, SLC25A17, CDC27,
SLC25A37, RYR1, CNTLN, TRMT11, PGRMC2, OLIG3, SGMS1, PSEN2, RHBDF2, RPP30, PDGFRL, TBC1D22A, ZNF217, MMRN1, INIP, CCNE2, TCF15, AP5B1, LRRC49, FANCM, PIGF, FUNDC2, SLC4A2, TRIM31, LRFN5,
BCL2L12, NAALADL1, MACIR, ESPL1, CYP20A1, ABHD4, DENND1B, GK, STK3, TXNRD1, UTF1, DOCK11, PROKR2, TBX2, ZNF707, TFPI, HEPHL1, LIPH, MRGPRE, MTTP, SYCE3, DPP6, PAG1, MRPL21, CALR3,
ZNF354B, NDUFAF1, TNNT2, ANGEL2, FIS1, UQCRFS1, RAB11A, CCDC177, SCAND1, SDCBP2, SCP2, TAPBP, GLG1, METTL14, ANGPTL4, SNAPC3, GIMAP4, ADAMTS13, METTL15, BLTP3B, CLEC10A, WDCP, TMEM169, TCIRG1, EPN3,
NANOS3, C9orf72, ANKUB1, PTRHD1, SPIDR, TLR1, GTF3A, ATP6AP1, POLD4, EDN3, KIF2C, TNKS, TOR1AIP1, AURKB, FGB, GPR157, COXFA4L2, KATNBL1, OR7C1, FAM209B, ECH1, TPCN2, EIF3F, ADPRH, GTF3C6,
TLL2, GLRA1, MIPOL1, FAT1, FKBP3, HYAL3, MYC, MISO1, LGALS8, PIK3IP1, ZNF652, SH2B2, PCDH17, PCSK6, LMNTD2, HDDC2, INPP5B, SLC1A6, OR4N5, HDX, TAF7L, ODAD4, ODAD1, ADAM28, TGFB3,
MRPL50, DERL3, UBXN1, CRYBG2, RFXANK, GAST, AJUBA, METTL26, B4GALNT2, CD300LG, TMPO, LYPD4, IARS2, G6PC2, NAGA, FUNDC1, NEK9, ZNF202, ATP11A, TRIM39, PIKFYVE, KIZ, CCR10, RBM17, ZNF879,
PFN4, ALKBH5, NAP1L4, TMEM127, MYLK4, KBTBD3, EPB41L3, LIMD1, ITGB1BP1, IBSP, SLC41A3, MRPS11, CLPTM1, QNG1, ENTPD6, SEC24C, NUTF2, DRC11, HSD17B2, HOOK3, SPATA22, GHR, MMP11, RPL13, EFCAB5,
GANC, ATR, USP19, CHPF, VWA1, CAND2, KIF3A, LSM3, HACD4, SULT6B1, TP53BP2, C14orf39, PRELID3B, SUSD2, SELL, WDR12, ANKRD2, PCDHGC3, SPEF1, GXYLT1, SYCP3, CASKIN2, CACNB2, SESTD1, TMEM147,
DRAP1, TFEC, RIC8B, DDX51, INCA1, TMEM17, ABCG2, SPRYD4, KIFC3, AKR1D1, SLC35A3, PHF7, TRPM6, ASCC2, FEZF1, CTF1, MAOA, LY6G6C, METTL5, ZC3H8, EZH2, PGK1, NDUFB4, ELOF1, FAM170B,
MXD3, CYP2E1, DYDC2, COQ7, COMTD1, DMBX1, MCC, HIBCH, OGFOD3, CRAT, RHOV, OXSR1, ARL10, OSTF1, ACTL6A, SLC38A9
